hsa-miR-4655-3p
Homo sapiens, Harmonizome dataset TargetScan Predicted Nonconserved microRNA Targets

Link: http://www.targetscan.org/cgi-bin/targetscan/vert_70/targetscan.cgi?mirg=hsa-miR-4655-3p
Set type: microRNA
Association: target gene-microRNA associations predicted using nonconserved miRNA seed sequences
Measurement: association by computational motif search

Genes (94):
- KCNMB2 (potassium calcium-activated channel subfamily M regulatory beta subunit 2)
- UBE3A (ubiquitin protein ligase E3A)
- SOX2 (SRY-box transcription factor 2)
- CACNG2 (calcium voltage-gated channel auxiliary subunit gamma 2)
- ZNF112 (zinc finger protein 112)
- OPA1 (OPA1 mitochondrial dynamin like GTPase)
- KRABD4 (KRAB domain containing 4)
- ATP2B3 (ATPase plasma membrane Ca2+ transporting 3)
- GLI2 (GLI family zinc finger 2)
- PI16 (peptidase inhibitor 16)
- TTR (transthyretin)
- GPX1 (glutathione peroxidase 1)
- PLAAT3 (phospholipase A and acyltransferase 3)
- C22orf39 (chromosome 22 open reading frame 39)
- TMEM252 (transmembrane protein 252)
- TTBK2 (tau tubulin kinase 2)
- TNIP3 (TNFAIP3 interacting protein 3)
- MAFK (MAF bZIP transcription factor K)
- TEPSIN (TEPSIN adaptor related protein complex 4 accessory protein)
- OCM (oncomodulin)
- TMTC2 (transmembrane O-mannosyltransferase targeting cadherins 2)
- NUAK1 (NUAK family kinase 1)
- PXDC1 (PX domain containing 1)
- KCNJ9 (potassium inwardly rectifying channel subfamily J member 9)
- KLHL29 (kelch like family member 29)
- ELFN1 (extracellular leucine rich repeat and fibronectin type III domain containing 1)
- SGCD (sarcoglycan delta)
- STEAP3 (STEAP3 metalloreductase)
- ACTR8 (actin related protein 8)
- SLC5A12 (solute carrier family 5 member 12)
- POGK (pogo transposable element derived with KRAB domain)
- C2CD2L (C2CD2 like)
- LHX3 (LIM homeobox 3)
- UPF1 (UPF1 RNA helicase and ATPase)
- NDOR1 (NADPH dependent diflavin oxidoreductase 1)
- GALNT17 (polypeptide N-acetylgalactosaminyltransferase 17)
- SLC12A3 (solute carrier family 12 member 3)
- DMP1 (dentin matrix acidic phosphoprotein 1)
- FYRD1 (FYRN and FYRC domains INO80 complex interactor 1)
- ZNF324B (zinc finger protein 324B)
- PROM2 (prominin 2)
- NHLH2 (nescient helix-loop-helix 2)
- NFKBIE (NFKB inhibitor epsilon)
- LRRC10B (leucine rich repeat containing 10B)
- UTP25 (UTP25 small subunit processome component)
- GPR156 (G protein-coupled receptor 156)
- ACOX1 (acyl-CoA oxidase 1)
- NKX2-8 (NK2 homeobox 8)
- IL18BP (interleukin 18 binding protein)
- SUPT7L (SPT7 like, STAGA complex subunit gamma)
- WDR33 (WD repeat domain 33)
- ADORA1 (adenosine A1 receptor)
- CXCL3 (C-X-C motif chemokine ligand 3)
- TJAP1 (tight junction associated protein 1)
- TLE5 (TLE family member 5, transcriptional modulator)
- PPP3R1 (protein phosphatase 3 regulatory subunit B, alpha)
- SULT1B1 (sulfotransferase family 1B member 1)
- RIMKLB (ribosomal modification protein rimK like family member B)
- ALX4 (ALX homeobox 4)
- KRTAP10-7 (keratin associated protein 10-7)
- DCLK3 (doublecortin like kinase 3)
- MIR1915HG (MIR1915 host gene)
- CNGB3 (cyclic nucleotide gated channel subunit beta 3)
- TRPM3 (transient receptor potential cation channel subfamily M member 3)
- AFDN (afadin, adherens junction formation factor)
- YBEY (ybeY metalloendoribonuclease)
- SNX18 (sorting nexin 18)
- HRCT1 (histidine rich carboxyl terminus 1)
- SOX13 (SRY-box transcription factor 13)
- FAM8A1 (family with sequence similarity 8 member A1)
- RIMKLA (ribosomal modification protein rimK like family member A)
- ZNF385B (zinc finger protein 385B)
- SGTB (small glutamine rich tetratricopeptide repeat co-chaperone beta)
- MAEA (macrophage erythroblast attacher, E3 ubiquitin ligase)
- PRKCE (protein kinase C epsilon)
- IPO7 (importin 7)
- IGBP1 (immunoglobulin binding protein 1)
- SSC4D (scavenger receptor cysteine rich family member with 4 domains)
- EIF3D (eukaryotic translation initiation factor 3 subunit D)
- CDC42 (cell division cycle 42)
- TNFRSF10D (TNF receptor superfamily member 10d)
- ZNF714 (zinc finger protein 714)
- SLC25A25 (solute carrier family 25 member 25)
- CLEC16A (C-type lectin domain containing 16A)
- STRN (striatin)
- TTC7B (tetratricopeptide repeat domain 7B)
- RPL36AL (ribosomal protein L36a like)
- FKBP6 (FKBP prolyl isomerase family member 6 (inactive))
- FOXO1 (forkhead box O1)
- E2F2 (E2F transcription factor 2)
- GLYATL3 (glycine-N-acyltransferase like 3)
- CDK18 (cyclin dependent kinase 18)
- IL17RA (interleukin 17 receptor A)
- GOSR2 (golgi SNAP receptor complex member 2)
